Organism: Homo sapiens
Source: MSigDB 2026.2.Hs, GO biological process

Members (13):
- PRKX (protein kinase cAMP-dependent X-linked catalytic subunit)
- CTNNB1 (catenin beta 1)
- MMP9 (matrix metallopeptidase 9)
- PAX2 (paired box 2)
- GDNF (glial cell derived neurotrophic factor)
- PROM1 (prominin 1)
- OSR1 (odd-skipped related transcription factor 1)
- STAT1 (signal transducer and activator of transcription 1)
- PAX8 (paired box 8)
- GATA3 (GATA binding protein 3)
- LHX1 (LIM homeobox 1)
- LIF (LIF interleukin 6 family cytokine)
- CD24 (CD24 molecule)

Gene list: GOBP_REGULATION_OF_EPITHELIAL_CELL_DIFFERENTIATION_INVOLVED_IN_KIDNEY_DEVELOPMENT
regulation of epithelial cell differentiation involved in kidney development
Exact source: GO:2000696
